3'-phosphoadenosine 5'-phosphosulfate metabolic process
Escherichia coli K-12, Gene Ontology annotations

The chemical reactions and pathways involving 3'-phosphoadenosine 5'-phosphosulfate, a naturally occurring mixed anhydride. It is an intermediate in the formation of a variety of sulfo compounds in biological systems.

Identifier: GO:0050427
Synonyms: 3'-phosphoadenosine 5'-phosphosulfate metabolism; 3'-phosphoadenosine 5'-phosphosulphate metabolic process; 3'-phosphoadenosine 5'-phosphosulphate metabolism; 3'-phosphoadenylyl-sulfate metabolic process; 3'-phosphoadenylyl-sulfate metabolism; adenosine 3'-phosphate 5'-phosphosulfate metabolic process
Parent terms: is a sulfur compound metabolic process; is a purine ribonucleotide metabolic process; is a purine ribonucleoside bisphosphate metabolic process; is a oxoacid metabolic process
Aspect: biological process
Evidence codes: IBA biological aspect of ancestor

Genes annotated directly (1):
- cysQ (3'(2'),5'-bisphosphate nucleotidase): involved in, IBA
